Organism: Homo sapiens
Source: Harmonizome dataset TISSUES Curated Tissue Protein Expression Evidence Scores
Set type: tissue
Association: protein-tissue associations by integrating evidence from manual literature curation
Measurement: association by literature curation

Genes (215):
IMMT, TMOD2, CAPZA2, CHMP4B, IDH3A, SPTAN1, PSMC3, COL1A1, HSPH1, CNN3, ALB, UBB, HSPA1A, TUBA1C, PGLS, HNRNPA3, NME1, HNRNPH2, ERH, ACAT2, NDUFS1, GLRX3, HYOU1, NONO, HNRNPH3,
EFHD2, EEA1, PHB1, CDC42, UBC, GSTP1, FABP7, RHOB, VDAC2, PPIB, LMNB1, UBQLN1, CALM3, PSMA1, FGB, PA2G4, HSPA9, BLVRB, GLOD4, TPI1, PCBP1, ECHS1, TXN, UBE2N, RABEP1,
SFPQ, AK1, FUS, PARK7, MAPT, FABP5, FABP3, TF, PTMS, FSCN1, DPYSL2, PHGDH, RPS27A, NEFL, HNRNPC, TUBB2B, LDHB, PDIA3, TUBB2A, CALM1, NACA, GRB2, HSPA4, VDAC1, OXCT1,
CLIP2, PRDX1, ACAT1, HNRNPK, DCTN2, DYNLRB1, P4HB, SHTN1, SEPTIN11, IDH1, UQCRC1, CRYM, PRDX6, VCP, PGAM1, PCBP2, LMNB2, PSMC2, ATP5F1B, TUBA1B, DPYSL3, PFN2, DBN1, STMN1, TUBA1A,
LGALS1, PSMA6, PPIA, KRT1, STMN2, GFAP, PPA1, MC1R, CERCAM, PEA15, UCHL1, HBG1, UBXN1, TTN, PRDX3, ETFA, ALDOA, GSS, ENO1, PGK1, ENO2, EEF1B2, CALM2, SEC13, HNRNPA2B1,
PRDX2, GAPDH, HDHD2, ITPA, PDXP, RPLP0, HSPA5, EIF5A, ARPC5L, ATIC, SNCA, SNCB, UBA52, ECH1, STIP1, ATF1, GNB1, ERC1, SRI, ATP5PD, PCNA, NACA3P, HSPA1B, SOD1, CCT2,
YWHAG, NSFL1C, INA, ST13, FUBP1, HSPD1, RPSA, ACTB, NEFM, DDAH1, DDAH2, CKB, GRIPAP1, RUVBL1, ARF1, COL6A1, ACO2, KHSRP, TTR, EZR, YWHAZ, PSMB7, ARHGDIA, RBM4B, CBX5,
ATP5F1A, HEBP2, CBX1, CRMP1, HNRNPL, PPP3R1, SCRN1, PRDX4, PAFAH1B3, SRSF1, HSP90AA1, TUBB, HSPA8, MAP1B, CFL1, CALR, GALK1, HNRNPH1, VIM, SRR, SEPTIN5, FUBP3, DPYSL5, NDRG1, EGFLAM,
HNRNPA1, CAPG, PCMT1, TPM4, HNRNPDL, FAM50A, HBG2, SEPHS1, TAGLN3, SGTA, PEBP1, CCT5, APOA1, VCL, TPT1

Set: brain cell line
